Organism: Caenorhabditis elegans
Source: WormBase anatomy annotations

Genes expressed here (5):
- nhr-2 (Nuclear hormone receptor family member nhr-2): uncertain, WBPaper00002779
- ten-1 (EGF-like domain-containing protein;Teneurin-1;Tox-GHH domain-containing protein): WBPaper00025239
- hcp-3 (Histone H3-like centromeric protein hcp-3): uncertain, WBPaper00005281
- elt-6 (Transcription factor elt-6): WBPaper00004833
- egl-18 (Putative transcription factor egl-18): WBPaper00004833

Genes expressed here: WBPaper00040986 (9):
rbm-26, sup-37, ceh-43, zip-8, ceh-41, nhr-49, ama-1, myrf-2, C25D7.10

Structure: ABplappaaa
embryonic cell
Identifier: WBbt:0006577
Parent terms: is a embryonic cell
